GO term: palmitoyl hydrolase activity
Species: Macaca mulatta
Database: Gene Ontology annotations
Description: Catalysis of a hydrolase reaction that removes a palmitoyl moiety from some substrate.
Identifier: GO:0098599
Parent terms: is a hydrolase activity
Child terms with annotated genes: palmitoyl-(protein) hydrolase activity (14)
Aspect: molecular function
Evidence codes: IBA biological aspect of ancestor; IEA electronic annotation

Genes annotated directly (3):
- EGFL8 (EGF like domain multiple 8): enables, IEA
- PPT2 (palmitoyl-protein thioesterase 2): enables, IEA; IBA
- PPT1 (palmitoyl-protein thioesterase 1): enables, IEA

Further genes annotated to more specific terms (13):
- A0A5F8AN00
- ABHD10 (abhydrolase domain containing 10, depalmitoylase)
- ABHD12 (abhydrolase domain containing 12, lysophospholipase)
- ABHD13 (abhydrolase domain containing 13)
- ABHD17A (abhydrolase domain containing 17A, depalmitoylase)
- ABHD17B (abhydrolase domain containing 17B, depalmitoylase)
- CLN5 (CLN5 lysosomal BMP synthase)
- CPT1C (carnitine palmitoyltransferase 1C)
- DESI1 (desumoylating isopeptidase 1)
- DESI2 (desumoylating isopeptidase 2)
- LYPLA1 (lysophospholipase 1)
- LYPLA2 (lysophospholipase 2)
- LYPLAL1 (lysophospholipase like 1)
